Transcription factor: NKX3-1 (NK3 homeobox 1)
Species: Homo sapiens
Database: ChEA3 tissue library, liver
Content: genes co-expressed with the factor in samples of this tissue

Co-expressed genes (300):
DAAM1, SLC26A4, GBP1P1, RP11-503N18.5, TOX4, AC083899.1, PCDHB1, SHOX, ZNF284, BTBD7P1, CCT6B, HTATSF1P1, TNFSF13B, SCRG1, FGF18, FAM110B, CD3G, RP5-928E24.4, RP11-537I16.2, MIMS1, LLNLF-187D8.1, RPGRIP1, ZNF570, KIAA1210, RP5-994D16.11,
DNAJB5P1, RP11-154D6.2, RAB2B, MYO3B, IL5RA, LNP1, RP11-350G24.2, RAB12, RSRC1, CFAP157, RBFOX3, GABBR2, UBTFL9, CDC42SE1, RBM7, ADRB1, SYT14, CDKL1, SLC60A2P1, FBXO33, RP11-358L22.2, AC069368.3, CPEB1, EPM2A, MBIP,
RP11-820K3.2, GDPGP1, SLITRK2, RP11-43P5.1, SUSD5, FAM76A, BCDIN3D, CYCSP35, STC1, ZNF333, RIPK2, HMGN1P14, FAM110D, EYA1, RP11-93O17.2, MAPK6P4, ZNF66, SLC25A48, CELF5, CTD-2062F14.2, DPP6, CACNA1A, RPS2P45, CTD-2033A16.2, RNASEH1,
MYOG, SP110, MYADML, DCUN1D3, RPL7AP64, RP11-435I10.5, ALG14, CRB1, TDRD12, PPIL6, SERAC1, SPMIP8, MTHFD2P1, TRIML2, LIMS4, FBXL17, RP11-113I24.1, RP11-404P21.8, RP11-111M22.2, LRRC37A, RP11-451O18.1, RBMXL3, GCM1, RP11-346J10.3, EML1,
LMO3, BCL10, PRCP, RP11-344N17.6, DDX43P1, RP5-1106H14.1, TRIM72, GJD2, HOXA2, ZNF688, CYP27C1, GPR85, WDR36, AC003002.6, NMD3, PCNX2, FAF2P1, CSF2RA, CAMKK1, RNASEH2B, ERHP1, GPM6A, CCR4, MILR1, SLU7,
LURAP1, PPM1N, AZI2, UBTFL11, OR7E148P, RPS3AP46, WNT3, KCNK16, NR3C1, KRTAP5-4, ZNF268, SNAI1, RP5-1121H13.1, RPL6P21, AC009506.2, RP11-308D16.1, RP11-451G4.2, ARHGEF33, ELAVL3, ZNF280B, STRN3, RP11-540D14.8, SLC30A7, ANKRD34A, RP11-354K4.1,
ATP5PBP7, PAFAH1B2, MTCYBP15, LCA5L, ZDHHC15, RP11-584P21.4, HMGN1P3, SUMO2P6, TTC21A, XXBAC-BPG541D20.6, FKBP9P1, RP4-713B5.2, GRAP, DCLRE1C, HNRNPKP4, RP5-862P8.3, EHD2, ZNF285, SPATA17, UBE2V1P2, RP11-185O21.1, EFR3B, GRIA4, GON7, SENP2,
DSE, DNAJC18, GPATCH2, RP11-210N13.1, INHBA, CNR2, TSSK4, APOOL, DBX1, EMX2, KCNK2, SDC3, FBXL9P, FAM177A1, LIN52, TNFAIP6, KCNMB1, RP11-708H21.1, SPATA31F1, AC104297.1, NEK8, RP11-54I5.1, HSPB2, NANOS3, RASD2,
KCNA4, TNFAIP8, TBR1, SIX3, CYB5D2, KLHL30, DLX6, AFG3L2P1, MS4A2, RABGEF1, XXBAC-BCX360G3.2, XXBAC-BPG554J19.2, VDAC1P6, PIGX, NXPE1, AC121251.1, RNF168, MEDAG, IER3, PARD6B, RP4-569D19.5, AC063976.7, C10orf67, BROX, IQCF1,
XXCOS-LUCA11.5, CYP2T3P, LRP12, FAM167B, CHST5, RP11-612J15.3, SELE, EFCAB6, TMTC3, C9orf78, CYP20A1, ZC2HC1C, FAM234B, ZNF302, DR1, COX11P1, NTNG1, RPL3, RP3-468K18.5, RP3-425C14.7, PNMA8B, RBM43P1, DNAJB4, AGBL4, GPALPP1,
ARHGAP44, CSF3, RP11-112L18.1, EAPP, DIXDC1, RP3-468K18.7, RPL9P16, RP11-57G10.1, TRAV38-2DV8, TIAL1, KB-1247B1.1, CDC73, KXD1, NOX4, RP11-144G6.13, RP11-1134I14.6, FHL3, TRO, RAD52, ZNF280A, LCMT2, UNC79, PGBD4, LGI1, RHCG,
RP11-38C17.1, KLLN, C17orf100, AGGF1P1, CHURC1, ZNF70, TSEN15P2, OR2A13P, ASB10, RP11-111F5.2, TWIST1, KHDC1, TRAV29DV5, RP11-552E4.3, IRF2BPL, CIPC, CEBPZOS, SPRY3, LHX6, C19orf44, CTD-2158P22.1, KCNA1, SAV1, PANX1, MTF1
